# negative regulation of protein localization to cell cortex

Organism: Gallus gallus
Source: Gene Ontology annotations
Aspect: biological process
Evidence codes: IEA electronic annotation

Any process that stops, prevents or reduces the frequency, rate or extent of protein localization to cell cortex.

Genes annotated directly (1):
- SAPCD2 (suppressor APC domain containing 2): involved in, IEA

Identifier: GO:1904777
Synonyms: down regulation of protein localisation to cell cortex; down regulation of protein localization to cell cortex; down-regulation of protein localisation to cell cortex; down-regulation of protein localization to cell cortex; downregulation of protein localisation to cell cortex; downregulation of protein localization to cell cortex
Parent terms: is a negative regulation of protein localization to cell periphery; is a regulation of protein localization to cell cortex
Regulates: negatively regulates protein localization to cell cortex
